third ventricle development
Mus musculus, Gene Ontology annotations

The process whose specific outcome is the progression of the third ventricle over time, from its formation to the mature structure. The third ventricle is the narrow cleft inferior to the corpus callosum, within the diencephalon, between the paired thalami. Its floor is formed by the hypothalamus, its anterior wall by the lamina terminalis, and its roof by ependyma, and it communicates with the fourth ventricle by the cerebral aqueduct, and with the lateral ventricles by the interventricular foramina.

Identifier: GO:0021678
Parent terms: is a animal gross anatomical part developmental process; part of ventricular system development
Aspect: biological process
Evidence codes: IEA electronic annotation; IMP mutant phenotype; ISO sequence orthology

Genes annotated directly (5):
- Atp1b2 (ATPase, Na+/K+ transporting, beta 2 polypeptide): acts upstream of or within, IMP PMID:7525597
- Kdm2b (lysine (K)-specific demethylase 2B): involved in, IMP PMID:21220025
- Myh10 (myosin, heavy polypeptide 10, non-muscle): acts upstream of or within, IMP (results in development of 3rd ventricle) PMID:11283949
- Grcc10 (gene rich cluster, C10 gene): involved in, IEA; ISO
- Dpcd (deleted in primary ciliary dyskinesia): acts upstream of or within, IMP (results in development of 3rd ventricle) PMID:20080492
